Organism: Drosophila melanogaster
Source: Gene Ontology annotations
Aspect: biological process
Evidence codes: IMP mutant phenotype

Genes annotated directly (3):
- alc (alicorn): involved in, IMP PMID:18562613
- crb (crumbs): involved in, IMP PMID:19567473
- TSG101 (Tumor susceptibility gene 101): involved in, IMP PMID:16256744

Further genes annotated to more specific terms (9):
Egfr, Exo84, pnt, Rho1, Rok, Shark, sqh, trol, Vps25

GO term: maintenance of apical/basal cell polarity
Retaining the established polarization of a cell along its apical/basal axis.
Identifier: GO:0035090
Parent terms: is a maintenance of cell polarity; is a establishment or maintenance of apical/basal cell polarity
Child terms with annotated genes: maintenance of epithelial cell apical/basal polarity (9)
